Organism: Danio rerio
Source: Alliance of Genome Resources curated wild-type expression
Aspect: zebrafish anatomy

Genes expressed here (3):
- col10a1a (collagen, type X, alpha 1a): (Larval:Day 4, RNA in situ) PMID:26404503; (Hatching:Long-pec, RNA in situ) PMID:26404503; 1 more
- col1a2 (collagen, type I, alpha 2): (Larval:Protruding-mouth, RNA in situ) PMID:26404503
- runx2a (RUNX family transcription factor 2a): (Hatching:Long-pec, RNA in situ) PMID:26404503

Further genes annotated to more specific terms (72):
- sp7 (Sp7 transcription factor)
- alpl (alkaline phosphatase, biomineralization associated)
- prrx1a (paired related homeobox 1a)
- col1a1a (collagen, type I, alpha 1a)
- insb (preproinsulin b)
- col11a2 (collagen, type XI, alpha 2)
- vdra (vitamin D receptor a)
- fgfr3 (fibroblast growth factor receptor 3)
- sod3b (superoxide dismutase 3, extracellular b)
- ihha (Indian hedgehog signaling molecule a)
- sox9a (SRY-box transcription factor 9a)
- gli1 (GLI family zinc finger 1)
- vcanb (versican b)
- sgms2a (sphingomyelin synthase 2a)
- gata3 (GATA binding protein 3)
- hapln1a (hyaluronan and proteoglycan link protein 1a)
- lmna (lamin A)
- bmp3 (bone morphogenetic protein 3)
- spp1 (secreted phosphoprotein 1)
- dlx2a (distal-less homeobox 2a)
- dlx6a (distal-less homeobox 6a)
- kazald3 (Kazal-type serine peptidase inhibitor domain 3)
- msmo1 (methylsterol monooxygenase 1)
- runx1 (RUNX family transcription factor 1)
- tgfb3 (transforming growth factor, beta 3)
- dlx3b (distal-less homeobox 3b)
- bglap (bone gamma-carboxyglutamate protein)
- nr2f1a (nuclear receptor subfamily 2, group F, member 1a)
- tgfbi (transforming growth factor, beta-induced)
- fgf8a (fibroblast growth factor 8a)
- nr2f5 (nuclear receptor subfamily 2, group F, member 5)
- ptch1 (patched 1)
- fgf10a (fibroblast growth factor 10a)
- ihhb (Indian hedgehog signaling molecule b)
- runx2b (RUNX family transcription factor 2b)
- pax9 (paired box 9)
- msx1a (muscle segment homeobox 1a)
- dlx4a (distal-less homeobox 4a)
- osr1 (odd-skipped related transcription factor 1)
- col2a1a (collagen, type II, alpha 1a)
- abcc6b.1 (ATP binding cassette subfamily C member 6b, tandem duplicate 1)
- dlx2b (distal-less homeobox 2b)
- lhx6a (LIM homeobox 6a)
- bmp4 (bone morphogenetic protein 4)
- etv4 (ETS variant transcription factor 4)
- dlx4b (distal-less homeobox 4b)
- tgfb2 (transforming growth factor, beta 2)
- nr2f2 (nuclear receptor subfamily 2, group F, member 2)
- ins (preproinsulin)
- mapk3 (mitogen-activated protein kinase 3)
- dusp6 (dual specificity phosphatase 6)
- fgf20a (fibroblast growth factor 20a)
- tcf7 (transcription factor 7)
- bmper (BMP binding endothelial regulator)
- nkx3-2 (NK3 homeobox 2)
- grem1a (gremlin 1a, DAN family BMP antagonist)
- arl15b (ARF like GTPase 15b)
- col22a1 (collagen, type XXII, alpha 1)
- xylt1 (xylosyltransferase I)
- tbx22 (T-box transcription factor 22)
- entpd5a (ectonucleoside triphosphate diphosphohydrolase 5a)
- sparc (secreted protein, acidic, cysteine-rich (osteonectin))
- asip1 (agouti signaling protein 1)
- dlx5a (distal-less homeobox 5a)
- pthlhb (parathyroid hormone-like hormone b)
- nr2f1b (nuclear receptor subfamily 2, group F, member 1b)
- dlx1a (distal-less homeobox 1a)
- enpp1 (ectonucleotide pyrophosphatase/phosphodiesterase 1)
- bmp2b (bone morphogenetic protein 2b)
- cyp26b1 (cytochrome P450 family 26 subfamily B member 1)
- mgp (matrix Gla protein)
- panx3 (pannexin 3)

Structure: dermatocranium
Anatomical cluster that is part of the cranium and composed of dermally derived bones.
Identifier: ZFA:0000863
Synonyms: dermal bone cranium
Parent terms: is a anatomical cluster; part of cranium
Child terms with annotated genes: dentary (19); opercle (41); preopercle (3); maxilla (33); infraorbital (1); anguloarticular (8); branchiostegal ray (19); parietal bone (4); frontal bone (8); parasphenoid (20); premaxilla (3); pterotic (6); ectopterygoid (2); entopterygoid (10); interopercle (2); kinethmoid bone (1)
